# brain disease

Organism: Danio rerio
Source: Alliance of Genome Resources disease annotations
Further genes annotated only to more specific terms: 4594
Evidence codes: IEA electronic annotation; TAS traceable author statement

A central nervous system disease that is located in the brain.

Associated genes (316):
- ambp: marker via orthology, IEA based on AMBP (Hsa)
- map2k6: implicated via orthology, IEA based on Map2k6 (Rno)
- prf1.6 (perforin 1.6): marker via orthology, IEA based on PRF1 (Hsa)
- pdgfab: marker via orthology, IEA based on Pdgfa (Rno)
- caskb: marker via orthology, IEA based on Cask (Rno)
- rhoac: marker via orthology, IEA based on Rhoa (Rno)
- mag: implicated via orthology, IEA based on Mag (Rno)
- casp3b (caspase 3, apoptosis-related cysteine peptidase b): marker via orthology, IEA based on Casp3 (Rno)
- prf1.3: marker via orthology, IEA based on PRF1 (Hsa)
- ptgs2a: implicated via orthology, IEA based on Ptgs2 (Rno)
- si:ch211-125e6.11: marker via orthology, IEA based on Reg3b (Rno)
- si:dkey-241l7.2: marker via orthology, IEA based on Reg3b (Rno)
- pawr: marker via orthology, IEA based on Pawr (Rno)
- s100b: marker via orthology, IEA based on S100B (Hsa)
- zgc:172053 (zgc:172053): marker via orthology, IEA based on Reg3b (Rno)
- map2k4a (mitogen-activated protein kinase kinase 4a): implicated via orthology, IEA based on Map2k4 (Rno)
- nup214: implicated via orthology, IEA based on NUP214 (Hsa)
- nos2b: marker via orthology, IEA based on Nos2 (Rno)
- unc93b1: implicated via orthology, IEA based on UNC93B1 (Hsa)
- bada: marker via orthology, IEA based on Bad (Rno)
- gfap (glial fibrillary acidic protein): marker via orthology, IEA based on Gfap (Rno)
- ccl20a.3 (C-C motif chemokine ligand 20a, duplicate 3): marker via orthology, IEA based on Ccl20 (Rno)
- hdac6: implicated via orthology, IEA based on Hdac6 (Rno)
- comta: marker via orthology, IEA based on Comt (Rno)
- cyp11a1.1: marker via orthology, IEA based on Cyp11a1 (Rno)
- ppp1r21: implicated via orthology, IEA based on PPP1R21 (Hsa)
- si:dkey-241l7.5 (si:dkey-241l7.5): marker via orthology, IEA based on Reg3b (Rno)
- robo3: marker via orthology, IEA based on Robo3 (Rno)
- pdgfra: marker via orthology, IEA based on Pdgfra (Rno)
- hspb1: marker via orthology, IEA based on Hspb1 (Rno)
- trpm2 (transient receptor potential cation channel, subfamily M, member 2): marker via orthology, IEA based on Trpm2 (Rno)
- ahr1b: marker via orthology, IEA based on Ahr (Rno)
- hmgb1a (high mobility group box 1a): implicated via orthology, IEA based on Hmgb1 (Rno)
- gja5b: marker via orthology, IEA based on Gja5 (Rno)
- stat3: implicated via orthology, IEA based on Stat3 (Rno)
- ngb: marker via orthology, IEA based on Ngb (Rno)
- ngfrb: implicated via orthology, IEA based on Ngfr (Rno)
- agtr1b: marker via orthology, IEA based on Agtr1a (Rno)
- apcs: marker via orthology, IEA based on CRP (Hsa)
- kat5b (lysine acetyltransferase 5b): implicated via orthology, IEA based on KAT5 (Hsa)
- zgc:101810: marker via orthology, IEA based on Actr2 (Rno)
- ahr1a: marker via orthology, IEA based on Ahr (Rno)
- birc5a: marker via orthology, IEA based on Birc5 (Rno)
- hif1ab: marker via orthology, IEA based on Hif1a (Rno)
- bscl2: implicated via orthology, IEA based on BSCL2 (Hsa)
- ccr11.1: marker via orthology, IEA based on Ccr5 (Rno)
- slit1a: marker via orthology, IEA based on Slit1 (Rno)
- tjp1b: marker via orthology, IEA based on Tjp1 (Rno)
- pdgfba: marker via orthology, IEA based on Pdgfb (Rno)
- map2: implicated via orthology, IEA based on Map2 (Rno)
- hmgb1b: implicated via orthology, IEA based on Hmgb1 (Rno)
- igf2b: marker via orthology, IEA based on Igf2 (Rno)
- epas1b: implicated via orthology, IEA based on Epas1 (Rno)
- gja5a: marker via orthology, IEA based on Gja5 (Rno)
- hmox1a: implicated via orthology, IEA based on Hmox1 (Rno)
- mycbp2: implicated via orthology, IEA based on hiw (Dme)
- si:dkey-241l7.4 (si:dkey-241l7.4): marker via orthology, IEA based on Reg3b (Rno)
- kat5a: implicated via orthology, IEA based on KAT5 (Hsa)
- phb2b: marker via orthology, IEA based on Phb2 (Rno)
- apoea (apolipoprotein Ea): implicated via orthology, IEA based on APOE (Hsa)
- epha4a: marker via orthology, IEA based on EPHA4 (Hsa)
- elk1: implicated via orthology, IEA based on Elk1 (Rno)
- pde4d: marker via orthology, IEA based on Pde4d (Rno)
- casp8: marker via orthology, IEA based on Casp8 (Rno)
- adam15: marker via orthology, IEA based on Adam15 (Rno)
- cyp4f3: marker via orthology, IEA based on Cyp4f1 (Rno)
- dbr1: implicated via orthology, IEA based on DBR1 (Hsa)
- hif1aa: marker via orthology, IEA based on Hif1a (Rno)
- stim2b: implicated, TAS (waw301) PMID:32455839
- caspa: marker via orthology, IEA based on Casp1 (Rno); IEA based on Casp12 (Rno)
- hk1: marker via orthology, IEA based on Hk1 (Rno)
- ccl38.1: implicated via orthology, IEA based on Ccl2 (Rno)
- fas: marker via orthology, IEA based on Fas (Rno)
- inhbb (inhibin subunit beta B): marker via orthology, IEA based on Inhbb (Rno)
- actr2b: marker via orthology, IEA based on Actr2 (Rno)
- crp7: marker via orthology, IEA based on CRP (Hsa)
- si:ch211-125e6.14: marker via orthology, IEA based on Reg3b (Rno)
- sstr1b (somatostatin receptor 1b): marker via orthology, IEA based on Sstr4 (Rno)
- gdnfa: marker via orthology, IEA based on Gdnf (Rno)
- robo2: marker via orthology, IEA based on Robo2 (Rno)
- hnrnpr: implicated via orthology, IEA based on HNRNPR (Hsa)
- drd2b: implicated via orthology, IEA based on Drd2 (Rno)
- abcc8b: implicated via orthology, IEA based on Abcc8 (Rno)
- igf1: implicated via orthology, IEA based on IGF1 (Hsa)
- ticam1: implicated via orthology, IEA based on TICAM1 (Hsa)
- vegfaa: marker via orthology, IEA based on Vegfa (Rno)
- cd40lg: marker via orthology, IEA based on Cd40lg (Rno)
- rchy1: marker via orthology, IEA based on Rchy1 (Rno)
- epor: marker via orthology, IEA based on Epor (Rno)
- hmgcra: implicated via orthology, IEA based on Hmgcr (Rno)
- ranbp2: implicated via orthology, IEA based on RANBP2 (Hsa)
- eif2s1b: implicated via orthology, IEA based on Eif2s1 (Rno)
- slit2: implicated via orthology, IEA based on Slit2 (Rno)
- selp: marker via orthology, IEA based on Sele (Rno)
- cul5b: marker via orthology, IEA based on Cul5 (Rno)
- si:ch211-204c21.1: marker via orthology, IEA based on Dab2 (Rno)
- vegfab: marker via orthology, IEA based on Vegfa (Rno)
- cd40: implicated via orthology, IEA based on Cd40 (Rno)
- prf1.5: marker via orthology, IEA based on PRF1 (Hsa)
- irf3: implicated via orthology, IEA based on IRF3 (Hsa)
- tardbpa: marker via orthology, IEA based on TARDBP (Hsa)
- pgr: marker via orthology, IEA based on Pgr (Rno)
- rhoca: marker via orthology, IEA based on Rhoa (Rno)
- ren: marker via orthology, IEA based on Ren (Rno)
- pdgfaa: marker via orthology, IEA based on Pdgfa (Rno)
- myoc: marker via orthology, IEA based on Myoc (Rno)
- uba52: marker via orthology, IEA based on Uba52 (Rno)
- ccl20l: marker via orthology, IEA based on Ccl20 (Rno)
- apoda.2: marker via orthology, IEA based on Apod (Rno)
- strn: marker via orthology, IEA based on Strn (Rno)
- bnip3: marker via orthology, IEA based on Bnip3 (Rno)
- badb: marker via orthology, IEA based on Bad (Rno)
- gdnfb: marker via orthology, IEA based on Gdnf (Rno)
- slc18a3a: marker via orthology, IEA based on Slc18a3 (Rno)
- nfe2l2a: marker via orthology, IEA based on Nfe2l2 (Rno)
- agt: marker via orthology, IEA based on Agt (Rno)
- g6pd: marker via orthology, IEA based on G6pd (Rno)
- hif1al2: marker via orthology, IEA based on Hif3a (Rno)
- timp2b: marker via orthology, IEA based on Timp2 (Rno)
- pdgfrb: marker via orthology, IEA based on Pdgfrb (Rno)
- viml: marker via orthology, IEA based on Vim (Rno)
- cpt2: implicated via orthology, IEA based on CPT2 (Hsa)
- eif3eb: implicated via orthology, IEA based on Eif3e (Rno)
- eno2: marker via orthology, IEA based on ENO2 (Hsa)
- caspb: marker via orthology, IEA based on Casp12 (Rno)
- sele: marker via orthology, IEA based on Sele (Rno)
- f2: implicated via orthology, IEA based on F2 (Hsa)
- lepa: marker via orthology, IEA based on Lep (Rno)
- anp32a: marker via orthology, IEA based on Anp32a (Rno)
- p2ry1: marker via orthology, IEA based on P2ry1 (Rno)
- c3a.2: marker via orthology, IEA based on C3 (Rno)
- mif: marker via orthology, IEA based on Mif (Rno)
- fmr1: marker via orthology, IEA based on Fmr1 (Rno)
- epas1a: implicated via orthology, IEA based on Epas1 (Rno)
- dpysl2b: marker via orthology, IEA based on Dpysl2 (Rno)
- il6: marker via orthology, IEA based on Il6 (Rno)
- icam3: marker via orthology, IEA based on Icam1 (Rno)
- ppargc1a: marker via orthology, IEA based on Ppargc1a (Rno)
- bysl: marker via orthology, IEA based on Bysl (Rno)
- pam: marker via orthology, IEA based on Pam (Rno)
- htr7a: implicated via orthology, IEA based on Htr7 (Rno)
- bmp6: marker via orthology, IEA based on Bmp6 (Rno)
- appa (amyloid beta precursor protein a): marker via orthology, IEA based on APP (Hsa)
- crp6: marker via orthology, IEA based on CRP (Hsa)
- ptena: implicated via orthology, IEA based on Pten (Mmu)
- cul5a: marker via orthology, IEA based on Cul5 (Rno)
- ccl20b: marker via orthology, IEA based on Ccl20 (Rno)
- ccl35.2: implicated via orthology, IEA based on Ccl2 (Rno)
- ppp2r2bb: implicated via orthology, IEA based on PPP2R2B (Hsa)
- mgmt: implicated via orthology, IEA based on MGMT (Hsa)
- npy: marker via orthology, IEA based on Npy (Rno)
- thbd: marker via orthology, IEA based on THBD (Hsa)
- gjd1a: marker via orthology, IEA based on Gjd2 (Rno)
- csf3a: implicated via orthology, IEA based on CSF3 (Hsa)
- bscl2l (BSCL2 lipid droplet biogenesis associated, seipin, like): implicated via orthology, IEA based on BSCL2 (Hsa)
- cdkn1bb: marker via orthology, IEA based on Cdkn1b (Rno)
- gsnb: marker via orthology, IEA based on Gsn (Rno)
- bmpr2b: marker via orthology, IEA based on Bmpr2 (Rno)
- caspbl (caspase b, like): marker via orthology, IEA based on Casp12 (Rno)
- jak2a: implicated via orthology, IEA based on Jak2 (Rno)
- cdkn1a: marker via orthology, IEA based on Cdkn1a (Rno)
- bdnf: marker via orthology, IEA based on BDNF (Hsa), Bdnf (Rno)
- si:dkey-241l7.3: marker via orthology, IEA based on Reg3b (Rno)
- vim: marker via orthology, IEA based on Vim (Rno)
- eif3ea: implicated via orthology, IEA based on Eif3e (Rno)
- clcn2b: implicated via orthology, IEA based on CLCN2 (Hsa)
- si:ch211-125e6.13: marker via orthology, IEA based on Reg3b (Rno)
- gpx1a: marker via orthology, IEA based on Gpx1 (Rno)
- acanb: marker via orthology, IEA based on Acan (Rno)
- map2k4b (mitogen-activated protein kinase kinase 4b): implicated via orthology, IEA based on Map2k4 (Rno)
- mdm2: marker via orthology, IEA based on Mdm2 (Rno)
- bcat1: marker via orthology, IEA based on Bcat1 (Rno)
- gjb8: marker via orthology, IEA based on Gjb6 (Rno)
- phb1 (prohibitin 1): marker via orthology, IEA based on Phb1 (Rno)
- dut: marker via orthology, IEA based on DUT (Hsa)
- neflb: marker via orthology, IEA based on NEFL (Hsa)
- trappc2l: implicated via orthology, IEA based on TRAPPC2L (Hsa)
- atp5pd: implicated via orthology, IEA based on Atp5pd (Rno)
- ptgs1: marker via orthology, IEA based on PTGS1 (Hsa), Ptgs1 (Rno)
- pms2: implicated via orthology, IEA based on PMS2 (Hsa)
- slc6a4a: marker via orthology, IEA based on SLC6A4 (Hsa)
- clcn3: implicated via orthology, IEA based on CLCN3 (Hsa)
- hmgcrb: implicated via orthology, IEA based on Hmgcr (Rno)
- vegfbb (vascular endothelial growth factor Bb): marker via orthology, IEA based on Vegfb (Rno)
- cyp11a1.2: marker via orthology, IEA based on Cyp11a1 (Rno)
- drd2a: implicated via orthology, IEA based on Drd2 (Rno)
- comtb: marker via orthology, IEA based on Comt (Rno)
- si:dkey-241l7.6: marker via orthology, IEA based on Reg3b (Rno)
- igf2a: marker via orthology, IEA based on Igf2 (Rno)
- avpr1aa: marker via orthology, IEA based on Avpr1a (Rno)
- abcb4: implicated via orthology, IEA based on ABCB1 (Hsa)
- apoeb: implicated via orthology, IEA based on APOE (Hsa)
- dpysl2a: marker via orthology, IEA based on Dpysl2 (Rno)
- epoa: implicated via orthology, IEA based on EPO (Hsa) | marker via orthology, IEA based on Epo (Rno)
- il1b: marker via orthology, IEA based on Il1b (Rno)
- c3a.1: marker via orthology, IEA based on C3 (Rno)
- robo1 (roundabout, axon guidance receptor, homolog 1 (Drosophila)): marker via orthology, IEA based on Robo1 (Rno)
- apodb (apolipoprotein Db): marker via orthology, IEA based on Apod (Rno)
- pias1b: marker via orthology, IEA based on Pias1 (Rno)
- appb (amyloid beta precursor protein b): marker via orthology, IEA based on APP (Hsa)
- hspa4a: marker via orthology, IEA based on Hspa4 (Rno)
- exosc5: implicated via orthology, IEA based on EXOSC5 (Hsa)
- snw1: marker via orthology, IEA based on Snw1 (Rno)
- tjp1a: marker via orthology, IEA based on Tjp1 (Rno)
- baxa: marker via orthology, IEA based on Bax (Rno)
- apbb1: marker via orthology, IEA based on Apbb1 (Rno)
- c3a.4: marker via orthology, IEA based on C3 (Rno)
- ptprz1b: marker via orthology, IEA based on Ptprz1 (Rno)
- crp3: marker via orthology, IEA based on CRP (Hsa)
- prf1.2: marker via orthology, IEA based on PRF1 (Hsa)
- akt1: marker via orthology, IEA based on AKT1 (Hsa), Akt1 (Rno)
- mmp9: implicated via orthology, IEA based on Mmp9 (Rno)
- csnk1a1: implicated via orthology, IEA based on HRR25 (Sce)
- becn1: marker via orthology, IEA based on Becn1 (Rno)
- rhocb: marker via orthology, IEA based on Rhoa (Rno)
- stat1a: implicated via orthology, IEA based on Stat1 (Rno)
- ptenb: implicated via orthology, IEA based on Pten (Mmu)
- pck1: marker via orthology, IEA based on Pck1 (Rno)
- il16 (interleukin 16): marker via orthology, IEA based on Il16 (Rno)
- mt-co2: marker via orthology, IEA based on Mt-co2 (Rno)
- eif2ak1: implicated via orthology, IEA based on EIF2AK1 (Hsa)
- caska: marker via orthology, IEA based on Cask (Rno)
- clcn2c: implicated via orthology, IEA based on CLCN2 (Hsa)
- rela: marker via orthology, IEA based on Rela (Rno)
- ppp2r2ba: implicated via orthology, IEA based on PPP2R2B (Hsa)
- arnt: marker via orthology, IEA based on Arnt (Rno)
- prf1.7: marker via orthology, IEA based on PRF1 (Hsa)
- ep300b: marker via orthology, IEA based on Ep300 (Rno)
- gsk3ba: marker via orthology, IEA based on Gsk3b (Rno)
- nefla: marker via orthology, IEA based on NEFL (Hsa)
- serpinf1: marker via orthology, IEA based on Serpinf1 (Rno) | implicated via orthology, IEA based on SERPINF1 (Hsa)
- dusp5: marker via orthology, IEA based on Dusp5 (Rno)
- rhoaa (ras homolog gene family, member Aa): marker via orthology, IEA based on Rhoa (Rno)
- csnk1da: implicated via orthology, IEA based on HRR25 (Sce)
- kars1 (lysyl-tRNA synthetase 1): implicated via orthology, IEA based on KARS1 (Hsa)
- jak2b: implicated via orthology, IEA based on Jak2 (Rno)
- gpx1b: marker via orthology, IEA based on Gpx1 (Rno)
- apaf1: marker via orthology, IEA based on Apaf1 (Rno)
- ank3a (ankyrin 3a): marker via orthology, IEA based on Ank3 (Rno)
- tnfa: implicated via orthology, IEA based on Tnf (Rno)
- foxp1b: implicated via orthology, IEA based on Foxp1 (Rno)
- aifm1: marker via orthology, IEA based on Aifm1 (Rno)
- adcyap1a: implicated via orthology, IEA based on Adcyap1 (Rno)
- zgc:153993: marker via orthology, IEA based on Bax (Rno)
- csnk1db (casein kinase 1, delta b): implicated via orthology, IEA based on HRR25 (Sce)
- slc18a3b: marker via orthology, IEA based on Slc18a3 (Rno)
- si:ch211-125e6.12: marker via orthology, IEA based on Reg3b (Rno)
- kdr: implicated via orthology, IEA based on Kdr (Rno)
- csf3b (colony stimulating factor 3 (granulocyte) b): implicated via orthology, IEA based on CSF3 (Hsa)
- gsna: marker via orthology, IEA based on Gsn (Rno)
- ptprz1a: marker via orthology, IEA based on Ptprz1 (Rno)
- csnk1e: implicated via orthology, IEA based on HRR25 (Sce)
- crp5: marker via orthology, IEA based on CRP (Hsa)
- slc6a4b (solute carrier family 6 member 4b): marker via orthology, IEA based on SLC6A4 (Hsa)
- prf1.9 (perforin 1.9): marker via orthology, IEA based on PRF1 (Hsa)
- nppb: marker via orthology, IEA based on NPPB (Hsa)
- mbpb: implicated via orthology, IEA based on Mbp (Rno)
- map1b: marker via orthology, IEA based on Map1b (Rno)
- tnfrsf1a: marker via orthology, IEA based on Tnfrsf1a (Rno)
- hspa5 (heat shock protein family A (Hsp70) member 5): marker via orthology, IEA based on Hspa5 (Rno)
- gja1b: marker via orthology, IEA based on Gja1 (Rno)
- pdgfbb: marker via orthology, IEA based on Pdgfb (Rno)
- phb2a: marker via orthology, IEA based on Phb2 (Rno)
- casp3a: marker via orthology, IEA based on Casp3 (Rno)
- actr2a (actin related protein 2a): marker via orthology, IEA based on Actr2 (Rno)
- ucp2: implicated via orthology, IEA based on UCP2 (Hsa)
- c1qa (complement C1q A chain): marker via orthology, IEA based on C1qa (Rno)
- ptgs2b: implicated via orthology, IEA based on Ptgs2 (Rno)
- cyp1a: marker via orthology, IEA based on Cyp1a1 (Rno)
- lectin: marker via orthology, IEA based on Reg3b (Rno)
- timp2a: marker via orthology, IEA based on Timp2 (Rno)
- pecam1b: implicated via orthology, IEA based on Pecam1 (Rno)
- rps27a: marker via orthology, IEA based on Rps27a (Rno)
- pparab: implicated via orthology, IEA based on Ppara (Rno)
- map3k7: implicated via orthology, IEA based on Map3k7 (Rno)
- adcyap1b: implicated via orthology, IEA based on Adcyap1 (Rno)
- crp4: marker via orthology, IEA based on CRP (Hsa)
- hk2: marker via orthology, IEA based on Hk2 (Rno)
- irf1b: marker via orthology, IEA based on Irf1 (Rno)
- dab2: marker via orthology, IEA based on Dab2 (Rno)
- cnp: marker via orthology, IEA based on Cnp (Rno)
- dnmt1: marker via orthology, IEA based on Dnmt1 (Rno)
- skp2: marker via orthology, IEA based on Skp2 (Rno)
- prf1.1: marker via orthology, IEA based on PRF1 (Hsa)
- map1lc3a (microtubule-associated protein 1 light chain 3 alpha): marker via orthology, IEA based on Map1lc3a (Rno)
- il10: implicated via orthology, IEA based on Il10 (Rno) | marker via orthology, IEA based on IL10 (Hsa)
- clcn2a: implicated via orthology, IEA based on CLCN2 (Hsa)
- gjd2b: marker via orthology, IEA based on Gjd2 (Rno)
- ep300a: marker via orthology, IEA based on Ep300 (Rno)
- avpr1ab: marker via orthology, IEA based on Avpr1a (Rno)
- epob: marker via orthology, IEA based on Epo (Rno) | implicated via orthology, IEA based on EPO (Hsa)
- atg12: marker via orthology, IEA based on Atg12 (Rno)
- nt5e: marker via orthology, IEA based on Nt5e (Rno)
- drosha (drosha ribonuclease III): implicated via orthology, IEA based on DROSHA (Hsa), drosha (Dme)
- ppp3cb: marker via orthology, IEA based on Ppp3ca (Rno)
- myrf: implicated via orthology, IEA based on MYRF (Hsa)
- ank3b (ankyrin 3b): marker via orthology, IEA based on Ank3 (Rno)
- sparc: marker via orthology, IEA based on Sparc (Rno)
- th: marker via orthology, IEA based on Th (Rno)
- tardbpb: marker via orthology, IEA based on TARDBP (Hsa)
- cast: marker via orthology, IEA based on Cast (Rno)
- pparaa: implicated via orthology, IEA based on Ppara (Rno)
- tbk1: implicated via orthology, IEA based on TBK1 (Hsa)
- nos2a: marker via orthology, IEA based on Nos2 (Rno)
- ccl38.6: implicated via orthology, IEA based on Ccl2 (Rno)
- bcl2a: implicated via orthology, IEA based on Bcl2 (Rno)
- tlr4ba: marker via orthology, IEA based on Tlr4 (Rno)
- eif2s1a: implicated via orthology, IEA based on Eif2s1 (Rno)
- si:ch73-208g10.1: marker via orthology, IEA based on Icam1 (Rno)
- adra1ab: marker via orthology, IEA based on Adra1a (Rno)
- hp: marker via orthology, IEA based on Hp (Rno)
- lpla: marker via orthology, IEA based on Lpl (Rno)
- si:ch211-125e6.5: marker via orthology, IEA based on Reg3b (Rno)
- hspa4b: marker via orthology, IEA based on Hspa4 (Rno)
- rhoab: marker via orthology, IEA based on Rhoa (Rno)
- vcam1b: marker via orthology, IEA based on Vcam1 (Rno)

Identifier: DOID:936
Synonyms: brain diseases; brain disorder; brain disorders; central nervous system intracranial disorders; encephalon disease; encephalon diseases
Parent terms: is a central nervous system disease
Child terms with annotated genes: Athabaskan brainstem dysgenesis syndrome (1); diabetic encephalopathy (7); congenital disorder of deglycosylation 2 (1); immunodeficiency 90 (1); neonatal severe encephalopathy with lactic acidosis and brain abnormalities (1); complex cortical dysplasia with other brain malformations (291); infantile cerebral and cerebellar atrophy with postnatal progressive microcephaly (1); amblyopia (7); brain compression (1); alveolar echinococcosis (7); hepatic encephalopathy (26); cerebral degeneration (191); cystic echinococcosis (8); disease of mental health (3023); epilepsy (945); hypothalamic disease (141); encephalomalacia (3); cerebellar disease (322); brain edema (30); movement disease (989); prion disease (32); cerebrovascular disease (953); basal ganglia disease (705); Brain Injuries (72); Pseudo-TORCH Syndrome (2); Leukoencephalopathies (287); Brain Hypoxia (1); Metabolic Brain Diseases (338); Brain Neoplasms (427); Headache Disorders (45); Central Auditory Diseases (14); Chronic Brain Damage (18); intracranial hypertension (8); encephalitis (28); toxocariasis (1)
